Cell type: Effector memory T cell, Bone marrow
Species: Homo sapiens
Database: CellMarker 2.0
Cell Ontology: CL:0000813
Papers: Heterogeneity of human anti-viral immunity shaped by virus, tissue, age, and sex. Cell reports 2021 (PMID 34852222)
Tissue: Bone marrow
Condition: normal

Marker genes (1):
- CD45RA: review (PMID 34852222)
